# nuclear-transcribed mRNA catabolic process, non-stop decay

Organism: Arabidopsis thaliana
Source: Gene Ontology annotations
Aspect: biological process
Evidence codes: IEA electronic annotation; IEP expression pattern

The chemical reactions and pathways resulting in the breakdown of the transcript body of a nuclear-transcribed mRNA that is lacking a stop codon.

Genes annotated directly (2):
- AT3G58390 (Eukaryotic release factor 1 (eRF1) family protein): acts upstream of or within, IEP PMID:30107878 | involved in, IEA
- PEL1 (Eukaryotic release factor 1 (eRF1) family protein): acts upstream of or within, IEP PMID:30107878 | involved in, IEA

Identifier: GO:0070481
Synonyms: non-stop decay; non-stop mRNA decay; nonstop mRNA decay; nuclear-transcribed mRNA breakdown, non-stop decay; nuclear-transcribed mRNA catabolism, non-stop decay; nuclear-transcribed mRNA degradation, non-stop decay
Parent terms: is a nuclear-transcribed mRNA catabolic process
